Organism: Mus musculus
Source: Gene Ontology annotations
Aspect: biological process
Evidence codes: IMP mutant phenotype

Genes annotated directly (2):
- Zfp800 (zinc finger protein 800): acts upstream of or within, IMP PMID:33653874
- Prox1 (prospero homeobox 1): acts upstream of or within, IMP PMID:22178591

GO term: acinar cell differentiation
The epithelial cell differentiation process in which a relatively unspecialized cell acquires specialized features of an acinar cell, a secretory cell that is grouped together with other cells of the same type to form grape-shaped clusters known as acini.
Identifier: GO:0090425
Parent terms: is a glandular epithelial cell differentiation
